Organism: Homo sapiens
Source: Alliance of Genome Resources disease annotations
Further genes annotated only to more specific terms: 344
Evidence codes: IEA electronic annotation

Associated genes (6):
- DCTN1 (dynactin subunit 1): marker via orthology, IEA based on Dctn1 (Rno)
- DCTN2 (dynactin subunit 2): marker via orthology, IEA based on Dctn2 (Rno)
- KIF1A (kinesin family member 1A): marker via orthology, IEA based on Kif1a (Rno)
- KIF1B (kinesin family member 1B): marker via orthology, IEA based on Kif1b (Rno)
- LRRK2 (leucine rich repeat kinase 2): implicated via orthology, IEA based on Lrrk2 (Rno)
- MYO5A (myosin VA): implicated via orthology, IEA based on Myo5a (Rno)

Disease: synucleinopathy
A neurodegenerative disease that is characterized by the abnormal accumulation of aggregates of alpha-synuclein protein in neurons, nerve fibres or glial cells.
Identifier: DOID:0050890
Synonyms: alpha synucleinopathies; alpha-synucleinopathy; alpha synuclein pathologies; alpha synuclein pathology; a-synucleinopathies; a-synucleinopathy
Parent terms: is a neurodegenerative disease; is a Proteostasis Deficiencies
Child terms with annotated genes: Parkinson's disease (329); multiple system atrophy (23)
